Term: acute myeloid leukemia
Species: Homo sapiens
Database: DISEASES (Jensen lab), knowledge channel; confidence from 1 to 5
Description: A myeloid leukemia that is characterized by the rapid growth of abnormal white blood cells that accumulate in the bone marrow and interfere with the production of normal blood cells.
Identifier: DOID:9119
Synonyms: acute myeloblastic leukaemia; acute myeloblastic leukemia; acute myeloblastic leukemias; Acute Myelocytic Leukemia; Acute Myelocytic Leukemias; acute myelogenous leukaemia
Parent terms: is a myeloid leukemia
Child terms with annotated genes: acute promyelocytic leukemia (7); core binding factor acute myeloid leukemia (10)

Genes annotated directly: confidence 5, MedlinePlus (17):
- AANAT (aralkylamine N-acetyltransferase)
- AARS1 (alanyl-tRNA synthetase 1)
- ABCA3 (ATP binding cassette subfamily A member 3)
- CBFB (core-binding factor subunit beta)
- FLT3 (fms related receptor tyrosine kinase 3)
- KIT (KIT proto-oncogene, receptor tyrosine kinase)
- KRAS (KRas proto-oncogene, GTPase)
- MYH11 (myosin heavy chain 11)
- NPM1 (nucleophosmin 1)
- NRAS (NRAS proto-oncogene, GTPase)
- NUMA1 (nuclear mitotic apparatus protein 1)
- PML (PML nuclear body scaffold)
- RARA (retinoic acid receptor alpha)
- RUNX1 (RUNX family transcription factor 1)
- RUNX1T1 (RUNX1 partner transcriptional co-repressor 1)
- STAT5B (signal transducer and activator of transcription 5B)
- ZBTB16 (zinc finger and BTB domain containing 16)
